retinal pigment epithelium development
Bos taurus, Gene Ontology annotations

The progression of the retinal pigment epithelium over time, from its initial formation to the mature structure. The retinal pigment epithelium is the melanin-containing layer of cells between the retina and the choroid that absorbs scattered and reflected light and removes waste products produced by the photoreceptor cells.

Identifier: GO:0003406
Parent terms: is a epithelium development; part of retina development in camera-type eye
Aspect: biological process
Evidence codes: IBA biological aspect of ancestor; IEA electronic annotation

Genes annotated directly (4):
- MED1 (mediator complex subunit 1): involved in, IEA
- CLDN19 (claudin 19): involved in, IBA; IEA
- CLDN3 (claudin 3): involved in, IEA
- TBC1D32 (TBC1 domain family member 32): involved in, IEA
